# intracellular anatomical structure

Organism: Candidozyma auris
Source: Gene Ontology annotations
Aspect: cellular component
Further genes annotated only to more specific terms: 1464
Evidence codes: IEA electronic annotation

A component of a cell contained within (but not including) the plasma membrane. In eukaryotes it includes the nucleus and cytoplasm.

Genes annotated directly: located in, IEA (202):
CJI97_000066, CJI97_000070, CJI97_000073, CJI97_000087, CJI97_000096, CJI97_000103, CJI97_000112, CJI97_000136, CJI97_000141, CJI97_000147, CJI97_000168, CJI97_000187, CJI97_000189, CJI97_000206, CJI97_000212, CJI97_000219, CJI97_000229, CJI97_000255, CJI97_000258, CJI97_000270, CJI97_000288, CJI97_000335, CJI97_000417, CJI97_000443, CJI97_000444,
CJI97_000461, CJI97_000511, CJI97_000514, CJI97_000555, CJI97_000568, CJI97_000592, CJI97_000600, CJI97_000606, CJI97_000607, CJI97_000618, CJI97_000634, CJI97_000698, CJI97_000700, CJI97_000712, CJI97_000714, CJI97_000726, CJI97_000728, CJI97_000729, CJI97_000749, CJI97_000772, CJI97_000815, CJI97_000831, CJI97_000832, CJI97_000841, CJI97_000896,
CJI97_000979, CJI97_001012, CJI97_001018, CJI97_001021, CJI97_001159, CJI97_001169, CJI97_001180, CJI97_001188, CJI97_001217, CJI97_001257, CJI97_001293, CJI97_001298, CJI97_001418, CJI97_001429, CJI97_001478, CJI97_001488, CJI97_001504, CJI97_001560, CJI97_001587, CJI97_001819, CJI97_001820, CJI97_001826, CJI97_001827, CJI97_001860, CJI97_001942,
CJI97_001999, CJI97_002016, CJI97_002049, CJI97_002115, CJI97_002116, CJI97_002159, CJI97_002201, CJI97_002205, CJI97_002224, CJI97_002279, CJI97_002365, CJI97_002370, CJI97_002371, CJI97_002395, CJI97_002430, CJI97_002478, CJI97_002483, CJI97_002530, CJI97_002531, CJI97_002546, CJI97_002583, CJI97_002622, CJI97_002655, CJI97_002659, CJI97_002661,
CJI97_002714, CJI97_002841, CJI97_002864, CJI97_002904, CJI97_002937, CJI97_002995, CJI97_003032, CJI97_003040, CJI97_003078, CJI97_003081, CJI97_003082, CJI97_003094, CJI97_003147, CJI97_003153, CJI97_003162, CJI97_003199, CJI97_003313, CJI97_003323, CJI97_003324, CJI97_003325, CJI97_003337, CJI97_003348, CJI97_003357, CJI97_003363, CJI97_003380,
CJI97_003402, CJI97_003436, CJI97_003459, CJI97_003468, CJI97_003505, CJI97_003520, CJI97_003534, CJI97_003603, CJI97_003628, CJI97_003633, CJI97_003656, CJI97_003659, CJI97_003669, CJI97_003672, CJI97_003708, CJI97_003730, CJI97_003742, CJI97_003752, CJI97_003770, CJI97_003830, CJI97_003868, CJI97_003948, CJI97_003961, CJI97_004000, CJI97_004017,
CJI97_004037, CJI97_004055, CJI97_004069, CJI97_004087, CJI97_004097, CJI97_004098, CJI97_004102, CJI97_004209, CJI97_004210, CJI97_004281, CJI97_004303, CJI97_004307, CJI97_004392, CJI97_004426, CJI97_004454, CJI97_004482, CJI97_004495, CJI97_004521, CJI97_004636, CJI97_004668, CJI97_004681, CJI97_004691, CJI97_004722, CJI97_004775, CJI97_004780,
CJI97_004783, CJI97_004816, CJI97_004871, CJI97_004876, CJI97_004928, CJI97_004986, CJI97_005019, CJI97_005039, CJI97_005040, CJI97_005042, CJI97_005073, CJI97_005082, CJI97_005104, CJI97_005114, CJI97_005119, CJI97_005156, CJI97_005183, CJI97_005219, CJI97_005234, CJI97_005236, CJI97_005335, CJI97_005363, CJI97_005407, CJI97_005435, CJI97_005465,
CJI97_005566, CJI97_005588

Identifier: GO:0005622
Synonyms: internal to cell; intracellular; protoplasm
Parent terms: is a cellular anatomical structure
Child terms with annotated genes: exosome (RNase complex) (12); cytoplasm (636); inclusion body (15); proteasome accessory complex (4); mismatch repair complex (3); methyltransferase complex (3); intracellular organelle (1277)
